# pancreas development

Organism: Sus scrofa
Source: Gene Ontology annotations
Aspect: biological process
Evidence codes: IBA biological aspect of ancestor; IEA electronic annotation

The process whose specific outcome is the progression of the pancreas over time, from its formation to the mature structure. The pancreas is an endoderm derived structure that produces precursors of digestive enzymes and blood glucose regulating hormones.

Genes annotated directly (1):
- MET (MET proto-oncogene, receptor tyrosine kinase): involved in, IBA

Genes annotated directly: involved in, IEA (6):
- FOXF1 (forkhead box F1)
- HNF1A (HNF1 homeobox A)
- PTF1A (pancreas associated transcription factor 1a)
- HNF1B (HNF1 homeobox B)
- PROX2 (prospero homeobox 2)
- PROX1 (prospero homeobox 1)

Further genes annotated to more specific terms (18):
ARX, BMP6, CCDC40, CDH2, CDK6, DLL1, DNAAF1, EIF2AK3, FOXA2, INSM1, MNX1, NEUROD1, NPHP3, PAX4, PAX6, PDX1, RFX3, RFX6

Identifier: GO:0031016
Parent terms: is a animal organ development
Child terms with annotated genes: exocrine pancreas development (1); endocrine pancreas development (16); determination of pancreatic left/right asymmetry (3)
